Gene list: PI4KB
Species: Homo sapiens
Database: Harmonizome dataset Pathway Commons Protein-Protein Interactions
Description: phosphatidylinositol 4-kinase, catalytic, beta.  (NCBI Entrez Gene Database, 5298)
Link: http://www.ncbi.nlm.nih.gov/gene/5298
Set type: interacting protein
Association: protein-protein associations from low-throughput or high-throughput protein-protein interaction data
Measurement: association by data aggregation

Genes (180):
ABLIM1, ACBD3, AGAP3, AKT1S1, AMPD2, ANKS1A, ARAF, ARHGEF2, BAD, BAIAP2, BLTP3B, BRAF, BRSK2, CAMKK1, CBL, CCDC6, CDC25C, CDC42EP1, CDK1, CDK16, CDK17, CDK18, CEP170, CEP170B, CLASP1,
CLASP2, CRTC2, CRTC3, CUL3, CYFIP2, CYLD, DCAF7, DDX6, DENND1A, DENND4A, DENND4C, DMTN, DOCK11, EDC3, EIF4B, EIF4E2, EPB41L3, ERC1, EXO1, FOXO3, GAPVD1, GARRE1, GBF1, GIGYF1, GIGYF2,
GRIP1, GTF3C1, HDAC4, HDAC5, HDAC7, HGS, HNF4A, INPP5F, IQGAP1, IRS2, IRS4, ITGAV, ITGB3, KBTBD6, KBTBD7, KIAA0930, KIAA1671, KIF1B, KIF1C, KLC2, KLC4, KSR1, LARP1, LIMA1, LLGL1,
LMO7, LUZP1, MAP2K1, MAP2K2, MAP3K2, MARK1, MARK2, MARK3, MAST2, MRPL45, MTM1, MTMR12, MTREX, NADK, NAV1, NCKAP1, NCKIPSD, NCS1, NELFA, NELFB, NF1, NSMAF, NSUN4, NUP155, OBSL1,
ONECUT1, PAK4, PARD3, PARP8, PFKFB2, PHLDB2, PIK3C2A, PKP2, PLEKHA5, PLEKHA7, POLRMT, PPFIA1, PPFIBP1, PPM1H, PPP2R5D, PRKD1, PRKD2, PRKD3, PTPN13, PTPN14, PUM1, R3HDM1, R3HDM2, RAB11FIP1, RAB11FIP2,
RAF1, RALGPS2, RAPGEF6, RASAL2, RBFA, RBM26, REEP4, RICTOR, RTKN, SACK1B, SAMD4A, SAMD4B, SFN, SH3PXD2A, SH3RF1, SH3RF3, SHKBP1, SHROOM3, SIPA1L2, SIPA1L3, SORBS1, SORBS2, SRGAP2, STAM, STK3,
TANC2, TBC1D1, TBC1D22A, TBC1D22B, TBC1D4, TBC1D5, TEFM, TJP1, TJP2, TMEM160, TP53BP2, TPD52L1, TRIM32, TSC2, TTC28, USP54, USP8, VIPAS39, VPS33B, VTN, WDR62, WNK1, YWHAB, YWHAE, YWHAG,
YWHAH, YWHAQ, YWHAZ, ZCCHC8, ZFP36L2
